Organism: Homo sapiens
Source: Enrichr library BioPlex 2017
Set type: proteins that physically interact with the named protein or belong to its complex
Resource: http://bioplex.hms.harvard.edu/

Genes (44):
- ACIN1 (apoptotic chromatin condensation inducer 1)
- AQR (aquarius intron-binding spliceosomal factor)
- BCLAF1 (BCL2 associated transcription factor 1)
- BUD31 (BUD31 spliceosome associated protein)
- CASC3 (CASC3 exon junction complex subunit)
- CCDC12 (coiled-coil domain containing 12)
- CCDC9 (coiled-coil domain containing 9)
- CDC40 (cell division cycle 40)
- CDK3 (cyclin dependent kinase 3)
- CLASRP (CLK4 associating serine/arginine rich protein)
- CLK2 (CDC like kinase 2)
- CLK3 (CDC like kinase 3)
- CRNKL1 (crooked neck pre-mRNA splicing factor 1)
- DHX8 (DEAH-box helicase 8)
- EIF4A3 (eukaryotic translation initiation factor 4A3)
- GPALPP1 (GPALPP motifs containing 1)
- GPATCH8 (G-patch domain containing 8)
- ISY1 (ISY1 spliceosome associated protein)
- MKRN1 (makorin ring finger protein 1)
- NCBP1 (nuclear cap binding protein subunit 1)
- NCBP3 (nuclear cap binding subunit 3)
- NKTR (natural killer cell triggering receptor)
- PAIP2B (poly(A) binding protein interacting protein 2B)
- PNN (pinin, desmosome associated protein)
- PPIE (peptidylprolyl isomerase E)
- PPIG (peptidylprolyl isomerase G)
- RALY (RALY heterogeneous nuclear ribonucleoprotein)
- RBM22 (RNA binding motif protein 22)
- RNPS1 (RNA binding protein with serine rich domain 1)
- RPL5 (ribosomal protein L5)
- SNW1 (SNW domain containing 1)
- SRRM2 (serine/arginine repetitive matrix 2)
- SRSF1 (serine and arginine rich splicing factor 1)
- SRSF10 (serine and arginine rich splicing factor 10)
- SRSF12 (serine and arginine rich splicing factor 12)
- SRSF8 (serine and arginine rich splicing factor 8)
- SRSF9 (serine and arginine rich splicing factor 9)
- THRAP3 (thyroid hormone receptor associated protein 3)
- TMEM184B (transmembrane protein 184B)
- TRA2A (transformer 2 alpha homolog)
- TRA2B (transformer 2 beta homolog)
- WSB2 (WD repeat and SOCS box containing 2)
- YTHDC1 (YTH N6-methyladenosine RNA binding protein C1)
- ZC3H14 (zinc finger CCCH-type containing 14)

Gene list: SNIP1
